paraparesis
Homo sapiens, Harmonizome dataset HPO Gene-Disease Associations

Weakness or partial paralysis in the lower limbs. (Human Phenotype Ontology, HP_0002385)

Link: http://compbio.charite.de/hpoweb/showterm?id=HP:0002385
Set type: phenotype
Association: gene-phenotype associations by mapping disease genes to disease phenotypes
Measurement: association by data aggregation

Genes (22):
ABCD1 AFG3L2 AIMP1 ATP13A2 C9orf72 COASY EDNRB GBA1 GJA1 GJB1 GJC2 MTPAP NF1 SLC19A3 SLC25A15 SLC30A10 SOX10 SPG21 SQSTM1 TNFRSF11A TTC19 WDR45
